GO term: adipose tissue development
Species: Rattus norvegicus
Database: Gene Ontology annotations
Description: The process whose specific outcome is the progression of adipose tissue over time, from its formation to the mature structure. Adipose tissue is specialized tissue that is used to store fat.
Identifier: GO:0060612
Parent terms: is a connective tissue development; part of animal organ development
Child terms with annotated genes: mammary gland fat development (1); fat pad development (11)
Aspect: biological process
Evidence codes: IBA biological aspect of ancestor; IEA electronic annotation; IEP expression pattern; ISO sequence orthology; ISS sequence or structural similarity

Genes annotated directly (10):
- Acat1 (acetyl-CoA acetyltransferase 1): involved in, IEP PMID:2866764
- Gpr82 (G protein-coupled receptor 82): acts upstream of or within, ISO | involved in, IBA
- Xbp1 (X-box binding protein 1): involved in, ISS; ISO
- Sox8 (SRY-box transcription factor 8): acts upstream of or within, ISO | involved in, ISS
- Sptlc2 (serine palmitoyltransferase, long chain base subunit 2): involved in, ISS; ISO
- Aacs (acetoacetyl-CoA synthetase): involved in, IEP PMID:16055091
- Hmgcs2 (3-hydroxy-3-methylglutaryl-CoA synthase 2): involved in, IEP PMID:10357839
- Pgrmc2 (progesterone receptor membrane component 2): involved in, ISS; IEA; ISO
- Bdh1 (3-hydroxybutyrate dehydrogenase 1): involved in, IEP PMID:2866764
- Oxct1 (3-oxoacid CoA transferase 1): involved in, IEP PMID:2866764

Genes annotated directly: acts upstream of or within, ISO (34):
Ahdc1, Alkal1, Alkal2, Amer1, Ap1s2, Arl15, Asnsd1, Atf2, Bbs4, Bscl2, Ccdc92, Cd2ap, Clmp, Col6a1, Creb5, Dhrs7b, Ebf2, Fgl1, Hmga2, Hsd17b1, Id2, Ifrd1, Ifrd2, Lep, Lipa,
Ostn, Pik3ca, Ppard, Selenom, Slc25a25, Spart, Tbl1xr1, Ubb, Umodl1

Genes annotated directly: involved in, ISO (11):
- Ppargc1a (PPARG coactivator 1 alpha)
- Enpp1 (ectonucleotide pyrophosphatase/phosphodiesterase 1)
- Arid5b (AT-rich interaction domain 5B)
- Rorc (RAR-related orphan receptor C)
- Paxip1 (PAX interacting protein 1)
- Abhd15 (abhydrolase domain containing 15)
- Fto (FTO, alpha-ketoglutarate dependent dioxygenase)
- Pum2 (pumilio RNA-binding family member 2)
- Zfp516 (zinc finger protein 516)
- Hras (HRas proto-oncogene, GTPase)
- Adrm1 (ADRM1 26S proteasome ubiquitin receptor)

Genes annotated directly: involved in, IEA; ISO (6):
- Lrp5 (LDL receptor related protein 5)
- Sh3pxd2b (SH3 and PX domains 2B)
- Dyrk1b (dual specificity tyrosine phosphorylation regulated kinase 1B)
- Rasal2 (RAS protein activator like 2)
- Vps13b (vacuolar protein sorting 13 homolog B)
- Guca2b (guanylate cyclase activator 2B)

Shown not to apply (1):
- Nampt (nicotinamide phosphoribosyltransferase): involved in, ISO

Further genes annotated to more specific terms (6):
- Csf1 (colony stimulating factor 1)
- Dgat2 (diacylglycerol O-acyltransferase 2)
- Arrdc3 (arrestin domain containing 3)
- Errfi1 (ERBB receptor feedback inhibitor 1)
- Casr (calcium-sensing receptor)
- Fosl2 (FOS like 2, AP-1 transcription factor subunit)
